# oxoglutarate dehydrogenase (succinyl-transferring) activity

Organism: Aspergillus nidulans FGSC A4
Source: Gene Ontology annotations
Aspect: molecular function
Evidence codes: IBA biological aspect of ancestor; IEA electronic annotation

Catalysis of the reaction: N(6)-[(R)-lipoyl]-L-lysyl-[dihydrolipoyllysine-residue succinyltransferase] + 2-oxoglutarate + H+ = N(6)-[(R)-S(8)-succinyldihydrolipoyl]-L-lysyl-[dihydrolipoyllysine-residue succinyltransferase] + CO2.

Genes annotated directly (1):
- kgd1 (alpha-ketoglutarate dehydrogenase KGD1): enables, IBA; IEA

Identifier: GO:0004591
Synonyms: oxoglutarate dehydrogenase (lipoamide) activity
Parent terms: is a oxidoreductase activity, acting on the aldehyde or oxo group of donors, disulfide as acceptor
